Organism: Gallus gallus
Source: Gene Ontology annotations
Aspect: biological process
Evidence codes: IEA electronic annotation

Genes annotated directly (2):
- A0A8V0XN35: involved in, IEA
- TRPM2 (transient receptor potential cation channel subfamily M member 2): involved in, IEA

GO term: dendritic cell chemotaxis
The movement of a dendritic cell in response to an external stimulus.
Identifier: GO:0002407
Parent terms: is a leukocyte chemotaxis; is a dendritic cell migration
